GO term: G-protein alpha-subunit binding
Species: Caenorhabditis elegans
Database: Gene Ontology annotations
Description: Binding to a G-protein alpha subunit. The alpha subunit binds a guanine nucleotide.
Identifier: GO:0001965
Synonyms: G-alpha protein subunit binding
Parent terms: is a protein binding
Aspect: molecular function
Evidence codes: IBA biological aspect of ancestor; IDA direct assay; IPI physical interaction

Genes annotated directly (8):
- hasp-1 (non-specific serine/threonine protein kinase): enables, IPI with goa-1 PMID:18629017
- gpa-13 (Guanine nucleotide-binding protein alpha-13 subunit): enables, IPI with dys-1 PMID:18629017
- ric-8 (Chaperone ric-8;Synembryn;Synembryn-A): enables, IBA
- gpr-1 (G-protein regulator 1): enables, IPI with goa-1 PMID:12750478
- gbas-1 (G-protein alpha subunit activating protein gbas-1): enables, IDA PMID:26659249
- ags-3 (Activator of G protein signaling;TPR_REGION domain-containing protein;Tetratricopeptide repeat protein 28): enables, IPI with goa-1 PMID:21832186; IBA
- odr-10 (Serpentine receptor class r-10): enables, IPI with gpa-3 PMID:25415379; IPI with odr-3 PMID:25415379
- lst-1 (Lateral signaling target 1 protein): enables, IPI with gpa-6 PMID:18629017
